tRNA pseudouridine(65) synthase activity
Escherichia coli K-12, Gene Ontology annotations

Catalysis of the reaction: uridine(65) in tRNA = pseudouridine(65) in tRNA.

Identifier: GO:0160149
Parent terms: is a tRNA pseudouridine synthase activity
Aspect: molecular function
Evidence codes: IEA electronic annotation

Genes annotated directly (1):
- truC (tRNA pseudouridine(65) synthase): enables, IEA
